# PITX1 (paired like homeodomain 1)

Organism: Homo sapiens
Source: ChIP-Atlas target genes
Method: ChIP-seq peaks within 1 kb of the transcription start site, averaged over public experiments; at most 1,000 genes are listed

Genes ranked by mean peak score (1000):
NPAS4 SAXO2 EFL1 GTF2IRD1 XKR7 EIF5A2 TMEM98 INSM2 IQSEC3 CA5A BKGD RHOH OSBPL6 BDH1 AFF1 LIN37 HTR5A ZNG1B TMED7-TICAM2 TMED7 ZNF286A LGR5 ZNG1F ZNG1E ZNG1C
GOLGB1 RAB37 YTHDF2 AGA CX3CL1 ARSB ZNG1A ZNF791 ZNF490 CELSR3 MTRNR2L2 UBE2T ABCC6 GLRA1 TRIP4 JMJD1C CLPB CAPNS1 VCP DENND2B METTL21A EXD2 L1CAM APH1A SMARCD2
PLEKHM3 LRP2BP ANKRD37 POLR3E MTRNR2L8 TIGD2 APOA2 NFILZ RANBP3 NRL DCAF11 KIFC1 CPLX2 MPI HSPB1 RPS15 BARHL1 CPHXL CCDC146 IKZF5 ACADSB MRGPRX3 EPHA10 JADE1 DTD2
RWDD1 ZBED4 SKIDA1 MTF2 INTS5 CCPG1 PIERCE2 TMEM123 CTNNB1 BTG1 TMEM14B PPRC1 PSMA5 SERPINF1 SLC45A4 RBM8A MBD6 TEN1 HP ACOX1 CDC14B MGST1 CHGB DGKD STX16
RRS1 ZNF761 AGMAT CDK5RAP1 KDM3A BLOC1S5 HPR SH3D19 MYDGF SPATA2 ALDOC ADAT1 FLOT2 UTP25 UGT2A3 TRIB3 HSD17B7 MBL2 POC5 MALSU1 EPB41L5 AQR NEURL2 CTSA DUSP6
MAZ PSMB4 VTN SARM1 APOF RPGRIP1L FTO RABGGTA CCL20 USPL1 HMGB1 MBTPS2 TRIM44 RMND5A SHF PA2G4 HNRNPD PLXNB1 SF1 NHSL1 CES1 SOCS7 RCL1 HIKESHI DCP1A
FGA RPS7 FAM227B DTWD1 ABCF2 TIGD1 EIF4E2 LFNG PRPF4 HPCA CDC26 TMEM230 TRIP11 MAP3K3 RBM28 ETV4 PPP1R11 DHRS3 C2CD2L RBMS1 APOM MED23 CMTR2 LEMD3 RSPH3
HSPE1-MOB4 HSPE1 HSPD1 CAPG ARNT JAML ZFP30 ERBB3 SRARP HNMT MATR3 PIGL SULT1A4 SULT1A3 DAGLB CYB5R4 GTF2H3 EIF2B1 POLR2J3 KATNA1 IPO4 SLC33A1 MYADM KANSL3 RASL10B
MAPK8IP2 CDIPT FANCF CASC3 APOB LRRC59 INTS12 GSTCD MOK MSH5 VEZF1 DCAF10 GNAI2 SDR39U1 HECTD1 STPG2 PIKFYVE LHFPL5 IQGAP2 NFATC4 NCOA3 SRPRB REV3L NDUFAF5 ESF1
USP1 CCDC88A ATF6 AHCY PCM1 DDX1 RBM45 PROC ACSL5 HAL SNX18 CC2D1A BRME1 ZKSCAN4 SLC7A6OS PRMT7 SLC25A21 UBAP1 RPS6 AAR2 ATXN7 MITD1 GORASP2 POLE3 C9orf43
HEMK2 SEC23B HNF1A ANKRD36C STAT1 RTKN EAPP WTAP SOD2 SLC39A3 GDAP1L1 UBE2D3 STX18 IL15RA ZCCHC3 NPPB SNAP25 CALD1 NUTF2 CENPT NFKBIA H4C12 COQ10B ZNF391 DUS3L
CDIP1 IL1RN METTL9 DOK4 DRAM1 ZNF589 TRIB1 TACO1 PGAM1 NME1-NME2 NME1 CSTF1 AURKA PHF10 CUL3 MTIF2 CCN2 STAT3 SLC5A11 PCGF1 UBE2Q1 LRRC57 HAUS2 TATDN3 NSL1
PSMD3 PPP1R9A GNPNAT1 C6orf89 CPPED1 AKAP1 SKA2 PRR11 TMA16 PPP2CA ZC3H6 POLD2 COPS7B MRPL44 SCFD1 PEX3 ADAT2 ALG10 ZNF337 PALB2 DCTN5 NAF1 SNRPB PARK7 ATP5MC2
RBPJ ASF1A PSMD7 RRM2B ABCA7 PTPN4 H6PD TEFM ERRFI1 ZSCAN12 ZNF26 RPL27 KNL1 CRLS1 LONP2 IST1 ABCC11 DSP GCFC2 RIF1 HEATR5A CHD8 SLC12A5 UNC80 TRMT10A
SF3B6 MTTP LMO7 FAM228B WDR36 CCNL1 PCNA LNPEP COPS8 RTF2 PGRMC2 NR0B2 MRPL21 IGHMBP2 C4BPB SF3A3 NOL10 AATF WDR11 SUFU DOK6 ACTR1A DNAJC2 SEPTIN9 RHOBTB1
ATR PPIP5K2 GIN1 A2M NUF2 MYH7B GSS SEC23A NOL7 MGST2 XAB2 ACSM1 GOT2 PRPF6 COX16 VWC2L SNRPB2 GINS3 ZNF184 SCGN RFC1 DDHD2 NOC3L ARFGEF2 MFF
AGT WDPCP MDH1 NFE2L2 FOXN2 TIMM23 HUS1 FAAH SIRT1 HIBCH RCOR3 BAZ2B PSMD9 HPD MIA2 SOAT2 CCDC107 ZDHHC17 RNASEH1 HPCAL1 PRMT5 DCLRE1B AP4B1 ANGPTL8 VGF
ANKRD36 FOXO3B ITSN1 CRYZL1 TRMT61B RPL31 PKP4 TIMM9 LGR6 KIAA0586 SLC35A3 RTTN CFAP20 HNF4A SDCBP2 MBIP GOPC CFAP53 GOSR2 DYM FRA10AC1 CTNNBL1 TPT1 H4C15 H4C14
CCDC92B AARS2 ZFYVE27 CYP8B1 SLC30A6 KDM1A DNMT3A STMN3 NUP54 FBXO11 ATP7B ALG11 CWC25 WASHC2C VTA1 UBFD1 NMBR EARS2 ZNF501 MOB4 GNG4 ZBTB6 SP5 CLIC1 BRIX1
SLC12A6 IKZF3 GINS1 APOL1 PUS10 PEX13 LDAH EVI5 GLT8D1 SPOP MORF4L1 CISD2 DNAJC6 PSMF1 ZSCAN26 SVOP SASS6 SRSF11 SRP54 NELFCD LRRC40 FASTKD1 PROZ ERLEC1 ASB3
ANK1 IRF9 TMEM18 FYB2 DUSP11 ODC1 GTF3C3 LOC112694756 ITGB3BP EFCAB7 HEXIM2 COMMD1 TTF2 NHLRC1 NUBP1 TCIRG1 VRK2 DBI CBFA2T2 C2orf76 TMEM242 SUPT7L SLC4A1AP FITM2 ZNF292
GALM SNRPD1 PYROXD1 MRPS15 DHRS4L2 ARL6IP1 TMEM186 PMM2 MAN1A1 ENOSF1 VPS72 TANK PMVK PMS2 NDUFS3 KRR1 KBTBD4 AIMP2 MMP24 TRIM74 TMPRSS6 SLC35D1 CRNKL1 CFAP61 TK1
TBC1D19 PPARD MRPL39 USP40 H4C11 ESYT3 IFT38 PPM1H IPMK CISD1 TTC14 SSTR5 SST MRPL3 TSLIG3B ACBD4 YAP1 POLR1H CDC73 IFT172 NSUN3 LAMTOR3 DHFR2 ARHGEF3 SLC25A36
ZDHHC16 RANBP2 EXOSC1 RBBP9 ZBED11 AP3S2 PIM1 SEC14L4 PLS1 CLTC LLGL2 DRAP1 C11orf68 ARHGEF12 B3GALNT2 TINF2 SCAND1 OSBPL2 NUP153 NAGA HOXA4 PHF23 NID1 TM4SF5 RAD50
OGDHL MDP1 CDC16 SPHK1 MRPL19 LANCL1 HAAO CPS1 SACK1D UFL1 TUBGCP3 PARL KNOP1 TP53I3 CAMLG TOMM5 RHBDD1 IRS1 DDX18 OPA1 CCAR2 VMA12 SRRM3 POLDIP2 HES3
DDX5 CITED2 ANKDD1B CCDC59 MRPS31 GREB1 SAYSD1 HBQ1 C2CD5 TBL1X VMP1 SNX17 SLC35B1 PTRH2 HDAC2 GTF2H2C EIF2B4 CLEC16A CHGA PTP4A2 OXSM OSBP2 NGLY1 AGXT UTP3
TCAIM EPM2A ZSCAN30 RAD54L2 PGBD5 MARCHF4 GABPB1 SLC25A10 SERPINA1 MTERF1 KIAA1586 FANCD2 SORT1 GTF2H2C_2 UEVLD STK35 POU2F1 NECAP2 ERICH6 TOMM34 ZNF219 DHRS4 RBM48 PEX1 ATXN2L
EIF1AD CLP1 BANF1 ZNHIT6 CCDC15 ZNF23 XKR9 TVP23B PYURF PIGY MOGS LTV1 LACTB2 HERC3 ACTR3 STEAP2 SNX5 MGME1 H4C3 NOB1 FANCL CSNK1D CEBPZ SERPINA11 RNF19A
RHBDD3 EWSR1 BIRC6 ANXA11 RPS3A NPEPPS LDHA TIMM22 EXOSC6 SPRYD4 SIPA1L1 KIFC3 PIGF CRIPT ZNF165 DICER1 RPL38 SECISBP2L MARCHF7 DR1 DCTN1 C11orf91 BPGM TOX4 SLC26A6
RAB2B DHDDS ZNF56P ATP5F1E ALG1 PTPRS ZC3H11A TMEM41A NET1 AHSG NR1I3 NMT1 MFAP3 FAM114A2 DCAKD USP37 CNOT9 CALM2 SSBP1 SMYD5 RAP1GAP PLPPR1 NME6 NDUFS7 MNAT1
NAA20 KNTC1 BAIAP2 THUMPD1 MBNL2 DPY19L4 BUD13 MCOLN1 RAB5IF ACIN1 YTHDC1 VPS50 TIA1 PDE6D HEPACAM2 TMEM106B ZNF843 POLR2J CHCHD2 CCT4 ZNF529 TMEM101 G3BP2 DMAC2 TMX3
TMEM181 TJAP1 OXNAD1 DPH3 CCDC102B RPL32 WDR89 PPIH GPN1 CCDC121 TOB2 RBM4B AKAP19 SLC2A14 RRN3 NUDT3 DKK1 BATF2 YARS1 THNSL1 SNRPC S100PBP RNF139 PANK2 METTL8
FBXO33 DPP8 DCAF17 C14orf119 TSGA10 SH2B1 NOP16 HIGD2A CCDC66 C2orf15 PTPRN GTF2H2 STEAP1 MAPK8 ADRM1 UBR2 TXNL4B OSBPL8 MC3R DHX38 C16orf46 DROSHA C5orf22 SKIC2 NELFE
MRTFB HYAL1 HNRNPC LUC7L GSPT1 CLVS1 ANKEF1 TXNDC9 TRAPPC6B DYNLT2 POLR1F ERMARD EIF5B CTR9 CCNC C1D XPR1 MORN2 DHX57 TTC17 TRMT6 MCM8 ZNF112 CEP295 TF
RAE1 FAN1 CRH CNEP1R1 SAR1B ALKBH3 USP42 RAB17 TTC23L PDHB EIF2B3 ARL14EP SLC44A1 SDHAF3 PKLR RNF103-CHMP3 PRR3 PES1 PDE4C PCBP2 MMP15 GNL1 CRB1 C3 TPD52L2
TIPIN RESF1 DDX50 RAC1 NBPF1 DDX19B CCNDBP1 BRIP1 NAGK GMCL1 ZSCAN25 U2AF2 SKAP2 MOCS2 ZNF609 SLC24A1 INTS4 INTS14 IARS1 COX18 WDR7 TXNDC11 TRAPPC12 SLC26A1 MYO1E
G2E3 NODAL COX7A2L CCDC174 AHI1 DDX19A TRIP12 KPNB1 FBXO36 RBBP5 MEIS1 CDCP2 SMIM26 EXOSC5 DIABLO CHD1 BCKDHA ABHD4 RBL1 PRORP PPP2R3C MCCD1 GRM1 BRMS1L UGT2B7
THEM4 F2 EXOC2 SPHK2 RPL18 NOP9 MEMO1 DHRS1 CYP20A1 ANKS4B YAE1 TCF12 SAAL1 REXO5 HEXA ERI2 CEP192 CBS SLC35E2A MCCC1 API5 XRN1 TRIM26 SRPRA SNF8
TMEM258 SF3B5 RPS6KB2 PCNX4 LARP1 HPN HINT3 G3BP1 FEN1 RRAS2 ASB8 ZSWIM7 ZNF212 TTC19 NDUFAF1 MRPS23 BMS1 THUMPD3 SLC25A13 PPP1R15B EFCAB13 COPS4 CALCOCO1 ADCK1 UQCRC2
METTL1 ERCC5 EEF1AKMT3 PRKDC MMADHC MCM4 POFUT3 F7 EPS8 AP1AR XRN2 RARS1 FUS ARID2 HM13 GPHN ZNF451 TADA1 RETSAT NPRL2 DRG2 CYB561D2 ALG10B TCF25 SERPIND1
